# Syne1

Organism: Mus musculus
Source: miEAA, miRTarBase mature

microRNAs (4):
mmu-miR-344b-3p mmu-miR-425-5p mmu-miR-5098 mmu-miR-9-5p
